Organism: Canis lupus familiaris
Source: Gene Ontology annotations
Aspect: biological process
Evidence codes: IBA biological aspect of ancestor; IEA electronic annotation

Genes annotated directly (1):
- MNDA (myeloid cell nuclear differentiation antigen): involved in, IEA; IBA

Genes annotated directly: involved in, IBA; IEA (5):
A0A8I3N0G2, IFGGB2, IFGGC1, LOC100684769, LOC481472

Genes annotated directly: involved in, IEA (8):
- OAS1 (2'-5'-oligoadenylate synthetase 1)
- UBE2K (ubiquitin conjugating enzyme E2 K)
- PNPT1 (polyribonucleotide nucleotidyltransferase 1)
- CAMK2A (calcium/calmodulin dependent protein kinase II alpha)
- IFNAR1 (interferon alpha and beta receptor subunit 1)
- IRF1 (interferon regulatory factor 1)
- NDUFA13 (NADH:ubiquinone oxidoreductase subunit A13)
- IFNAR2 (interferon alpha and beta receptor subunit 2)

GO term: cellular response to interferon-beta
Any process that results in a change in state or activity of a cell (in terms of movement, secretion, enzyme production, gene expression, etc.) as a result of an interferon-beta stimulus. Interferon-beta is a type I interferon.
Identifier: GO:0035458
Synonyms: cellular response to fiblaferon; cellular response to fibroblast interferon
Parent terms: is a response to interferon-beta; is a cellular response to cytokine stimulus
